Compounds and their targets, Probes & Drugs
Organism: Homo sapiens

PD179804: FLT3 (biochemical pActivity 5.68)
PD178165: FLT3 (biochemical pActivity 5.75); KDR (biochemical pActivity 5.57); RET (cellular pActivity 5.64)
PD216918: FLT3 (biochemical pActivity 5.77)
PD225145: FLT3 (biochemical pActivity 5.83); BTK (covalent)
PD084459: FLT3 (biochemical pActivity 6.04); AURKB (biochemical pActivity 8.82)
PD216924: FLT3 (biochemical pActivity 6.11)
PD187136: FLT3 (biochemical pActivity 6.16); KIT (biochemical pActivity 4.9)
PD217147: FLT3 (biochemical pActivity 6.2)
N-Boc-piperazine: FLT3 (biochemical pActivity 6.25)
PD136667: FLT3 (biochemical pActivity 6.44); EGFR (covalent; biochemical pActivity 6.43)
PD217096: FLT3 (biochemical pActivity 6.44); RAB9A (biochemical pActivity 5.3); NPC1 (biochemical pActivity 5.4)
PD084676: FLT3 (biochemical pActivity 6.48); AURKB (biochemical pActivity 7.83)
SALVIGENIN: FLT3 (biochemical pActivity 6.4; cellular pActivity 6.24)
PD136663: FLT3 (biochemical pActivity 6.5); EGFR (covalent; biochemical pActivity 8.92); BTK (covalent; biochemical pActivity 8.92)
PD217015: FLT3 (biochemical pActivity 6.51)
PD217320: FLT3 (biochemical pActivity 6.51)
WAY-654447: FLT3 (biochemical pActivity 6.55)
PD228180: FLT3 (biochemical pActivity 6.6); MAPT (biochemical pActivity 5.75)
PD081401: FLT3 (biochemical pActivity 6.75); AURKB (biochemical pActivity 8.72)
PD217107: FLT3 (biochemical pActivity 6.77)
PD241284: FLT3 (biochemical pActivity 6.85)
PD217123: FLT3 (biochemical pActivity 6.92)
PD083167: FLT3 (biochemical pActivity 6.95); AURKB (biochemical pActivity 8.64)
PD216998: FLT3 (biochemical pActivity 6.96)
PD136653: FLT3 (biochemical pActivity 7.0); EGFR (covalent; biochemical pActivity 4.31)
CG-806: FLT3 (biochemical pActivity 7.1); BTK (inhibitor)
PD081448: FLT3 (biochemical pActivity 7.14)
PD080977: FLT3 (biochemical pActivity 7.19)
PD134359: FLT3 (biochemical pActivity 7.19); MKNK2 (biochemical pActivity 5.77)
PD084325: FLT3 (biochemical pActivity 7.28)
PD241311: FLT3 (biochemical pActivity 7.28)
PD083279: FLT3 (biochemical pActivity 7.29); KDR (biochemical pActivity 9.05); FLT4 (biochemical pActivity 7.47)
PD085209: FLT3 (biochemical pActivity 7.46)
PD225146: FLT3 (biochemical pActivity 7.49); EGFR (biochemical pActivity 4.25); BTK (covalent)
PD134363: FLT3 (biochemical pActivity 7.52); MKNK2 (biochemical pActivity 5.94)
PD081654: FLT3 (biochemical pActivity 7.68)
PD082399: FLT3 (biochemical pActivity 7.7)
PD082835: FLT3 (biochemical pActivity 7.77); KDR (biochemical pActivity 6.25)
PD084795: FLT3 (biochemical pActivity 7.79); AURKB (biochemical pActivity 8.82)
lomonitinib: FLT3 (biochemical pActivity 7.82)
